3-phosphoinositide biosynthesis
Saccharomyces cerevisiae, YeastCyc, ConsensusPathDB

Genes (12):
- MSS4 (1-phosphatidylinositol-4-phosphate 5-kinase)
- STT4 (1-phosphatidylinositol 4-kinase STT4)
- SAC1 (phosphatidylinositol-3-phosphatase SAC1)
- PIK1 (1-phosphatidylinositol 4-kinase)
- TOR1 (phosphatidylinositol kinase-related protein kinase TOR1)
- LSB6 (1-phosphatidylinositol 4-kinase LSB6)
- FAB1 (1-phosphatidylinositol-3-phosphate 5-kinase)
- INP53 (phosphatidylinositol-3-/phosphoinositide 5-phosphatase INP53)
- VPS34 (phosphatidylinositol 3-kinase VPS34)
- FIG4 (phosphatidylinositol-3,5-bisphosphate 5-phosphatase)
- PIS1 (CDP-diacylglycerol--inositol 3-phosphatidyltransferase)
- INP52 (phosphatidylinositol-3-/phosphoinositide 5-phosphatase INP52)
